# branched-chain alpha-keto acid decarboxylation to branched-chain acyl-CoA

Organism: Rattus norvegicus
Source: Gene Ontology annotations
Aspect: biological process
Evidence codes: IEA electronic annotation; ISO sequence orthology; ISS sequence or structural similarity

The chemical reactions and pathways resulting in the formation of a branched-chain acyl-CoA by the oxidative decarboxylation of a branched-chain alpha-keto acid derived from L-leucine, L-isoleucine or L-valine. This pathway comprises a series of three reactions carried out by a multisubunit complex called the 'branched-chain alpha-keto acid dehydrogenase complex', even though branched-chain alpha-keto acid dehydrogenase activity describes only one of those reactions. The combination of the three reactions can be summarized as: 3-methyl-2-oxobutanoate + coenzyme A + NAD+ -> branched-chain acyl-CoA + CO2 + NADH. Specific substrates include 3-methyl-2-oxobutanoate (a transamination product of L-valine), (S)-3-methyl-2-oxopentanoate (a transamination product of L-isoleucine) and 4-methyl-2-oxopentanoate (a transamination product of L-leucine), which generate the products 2-methylpropanoyl-CoA, 2-methylbutanoyl-CoA and 3-methylbutanoyl-CoA, respectively.

Genes annotated directly (4):
- Bckdha (branched chain keto acid dehydrogenase E1 subunit alpha): involved in, ISS; ISO
- Bckdhb (branched chain keto acid dehydrogenase E1 subunit beta): involved in, ISS; ISO
- Dbt (dihydrolipoamide branched chain transacylase E2): involved in, IEA; ISO
- Dld (dihydrolipoamide dehydrogenase): involved in, ISO

Identifier: GO:0120552
Synonyms: branched-chain 2-oxo acid dehydrogenase system; branched-chain alpha-keto acid dehydrogenase system
Parent terms: is a carboxylic acid metabolic process; is a fatty-acyl-CoA metabolic process; part of branched-chain amino acid catabolic process
